Organism: Homo sapiens
Source: Enrichr library ARCHS4 Kinases Coexp
Set type: genes whose expression correlates most with the named gene across public RNA-seq samples
Resource: http://amp.pharm.mssm.edu/archs4

Genes (299):
NET1 MYO5B BPNT2 DDX3X TMOD3 PSME4 KLF5 EMP1 PPP4R2 RALGAPB KDM5C DSG2 TM9SF3 NUP153 TNKS2 MET HSP90B1 LRPPRC AHNAK2 RANBP2 GPD2 YAP1 PDS5A RYK AHNAK
CAV2 LPGAT1 COBL MPRIP PI4K2B CANX EIF4G1 DDX10P1 KHNYN HIPK1 PKN2 RCOR1 JAK1 CTNND1 IDE UHMK1 TAOK1 ABHD2 UGGT1 NR1D2 ASXL2 AQP3 VPS13D MED13 GOLGA4
MYO1B RPTN SETX IL36RN NSD1 DSG3 CAPN2 TNPO1 DENND4C SH3D19 VPS13C RNF169 FAM120A GALNT3 IRF6 SP3 TEAD1 IL13RA1 POF1B ZDHHC20 LIMA1 FZD6 AHR ATP2A2 IL6ST
RAD23B SLC38A2 ZDHHC5 PICALM CPD WDFY3 UBE2H TRIM29 CTNNA1 GNG12 NOTCH2 PLCG2 AHCTF1 AGFG1 COL17A1 BIVM-ERCC5 HDLBP SLMAP TWF1 UTRN SLC30A1 GALNT1 LAMC1 PTBP3 DICER1
EFCAB14 MBD2 NUFIP2 WDR26 ELK4 SMAD3 ZC3H11A SMG1 NIBAN2 RLIM DSP ITGA6 UBR3 MED13L RIPK4 FLNB PERP LNPEP ATP12A FAM199X STRN PANK3 TRIP12 SH3RF2 LAD1
CD46 RP11-46A10.6 BACH1 FAT1 CDC42BPB EVPL KIF5B MYH9 LMTK2 ANO6 CAMSAP2 WAPL C1orf116 LMO7 ICE1 CLTC VPS13A PCDHGA3 BLTP2 PDCD6IP LMAN1 ATP13A3 MAP3K2 PRSS22 ALCAM
CNOT1 CAB39 MAN2A1 ABCA12 TJP1 MTUS1 GJB2 CDK12 DIP2B TGFBR2 ITGB1 KIF13A DOCK9 ASPH USP32 NFAT5 SERPINB5 DSC2 ADGRF4 OSBPL8 BIRC6 SAMD9 OSBP SMURF1 TASOR2
IVL IBTK GSPT1 UBR5 ERBIN HNRNPU MPZL2 PPP4R1 PURB EIF3A TANC1 SOS2 CCDC47 PRKDC PIK3C2A PTPN11 MYO1E CRYBG3 FOSL2 ITPR3 AFF4 DSC3 MTPN DMXL1 SPTBN1
CTNNAL1 UBQLN1 KDM3B SACK1B SP1 ETF1 UBR4 HECTD1 IQGAP1 ESYT2 SPRR1B C1orf21 PHF3 STK24 NUP205 EHF SUPT6H AFF1 HUWE1 KDM7A MACF1 SERPINB13 USP24 CSTA TMPRSS11E
ANLN GJB3 ARAP2 TJP2 IGF2R ZNF664 KPNB1 ZMYND11 GPR87 TGM1 CLCA2 NEK7 DNAJC13 EIF4B ERCC6 PPL GRHL3 ATP11B NIPBL TPR ATG2B DOCK1 SASH1 A2ML1 MYOF
SGMS2 CERS3 FERMT1 SPINK5 ROCK2 ECPAS ARFGEF2 KTN1 ZBED6 KIAA1671 ARFGEF1 KLF3 OPA1 PCNX1 SERPINB3 CUL3 DDX17 NCKAP1 LRBA SPOPL PARP4 ADAM9 WNK1 IPO7 TRAPPC10
DST GOLGB1 ITGAV CLINT1 MTOR USO1 BLTP1 UBE3C TACSTD2 IFFO2 AC090094.1 ZFP91 PATJ FEM1B SCEL ITPRID2 PTPRK AMOTL1 ARHGEF28 PKP3 EFR3A MBNL2 DYNC1H1 ARHGEF12

Gene list: SLK human kinase ARCHS4 coexpression
